GO term: acetylgalactosaminyl-O-glycosyl-glycoprotein beta-1,6-N-acetylglucosaminyltransferase activity
Species: Xenopus laevis
Database: Gene Ontology annotations
Description: Catalysis of the reaction: N-acetyl-beta-D-glucosaminyl-1,3-N-acetyl-D-galactosaminyl-R + UDP-N-acetyl-D-glucosamine = N-acetyl-beta-D-glucosaminyl-1,6-(N-acetyl-beta-D-glucosaminyl-1,3)-N-acetyl-D-galactosaminyl-R + UDP.
Identifier: GO:0047225
Parent terms: is a acetylglucosaminyltransferase activity; is a catalytic activity, acting on a glycoprotein
Aspect: molecular function
Evidence codes: IEA electronic annotation

Genes annotated directly (3):
- gcnt3.L (glucosaminyl (N-acetyl) transferase 3, mucin type L homeolog): enables, IEA
- XB990816.L: enables, IEA
- XB990816.S (provisional ortholog of glucosaminyl (N-acetyl) transferase 3, mucin type S homeolog): enables, IEA
